GOMF_WATER_CHANNEL_ACTIVITY
Mus musculus, MSigDB 2026.2.Mm, GO molecular function

water channel activity

Exact source: GO:0015250

Members (12):
- Aqp1 (aquaporin 1)
- Aqp11 (aquaporin 11)
- Aqp12 (aquaporin 12)
- Aqp2 (aquaporin 2)
- Aqp3 (aquaporin 3)
- Aqp4 (aquaporin 4)
- Aqp5 (aquaporin 5)
- Aqp6 (aquaporin 6)
- Aqp7 (aquaporin 7)
- Aqp8 (aquaporin 8)
- Aqp9 (aquaporin 9)
- Mip (major intrinsic protein of lens fiber)
